thorax
Drosophila melanogaster, FlyEnrichr library Anatomy GeneRIF Predicted zscore

Set type: genes predicted for the term from their co-expression with genes already linked to it

Genes (12):
ed Wnt5 N ds drl Inx2 wg ci shg Inx3 en hh
